EPB41L1 (Homo sapiens): relations recorded in curated interaction databases

EPB41L1 interacts with ACACA (BioGRID) [PMID 22863883]; ACIN1 (BioGRID) [PMID 33961781]; AFF1 (BioGRID) [PMID 33961781]; AFF4 (BioGRID) [PMID 33961781]; AGAP2 (BioGRID/HPRD) [PMID 11136977]; AHCY (IntAct) [PMID 28877994]; ANKEF1 (BioGRID) [PMID 33961781]; AP3B1 (BioGRID) [PMID 33961781]; AP3M1 (BioGRID) [PMID 33961781]; APP (BioGRID) [PMID 21832049]; ARF6 (BioGRID) [PMID 34079125]; ARHGAP1 (HPRD) [PMID 14697242]; ARMC1 (IntAct/BioGRID) [PMID 26186194, 28514442]; ATP5PB (BioGRID) [PMID 33961781]; AXL (IntAct/BioGRID) [PMID 35384245]; BRD2 (IntAct/BioGRID) [PMID 26496610]; C11orf52 (BioGRID) [PMID 34079125]; C1orf35 (BioGRID) [PMID 33961781]; CAB39L (BioGRID) [PMID 33961781]; CAST (BioGRID) [PMID 22863883]; CAV1 (BioGRID) [PMID 34079125]; CD6 (BioGRID) [PMID 33961781]; CDC42 (BioGRID) [PMID 31871319]; CDH1 (BioGRID) [PMID 25468996]; CHRM5 (IntAct/BioGRID) [PMID 28298427].
EPB41L1 interacts with CLK2 (BioGRID) [PMID 33961781]; CLK3 (BioGRID) [PMID 33961781]; CLNS1A (BioGRID) [PMID 33961781, 35271311]; COPS2 (BioGRID) [PMID 22863883]; COPS3 (BioGRID) [PMID 22863883]; COPS4 (BioGRID) [PMID 22863883]; COPS5 (BioGRID) [PMID 22863883]; COPS7A (BioGRID) [PMID 22863883]; CTTN (IntAct) [PMID 28877994]; CWC22 (BioGRID) [PMID 33961781]; CWC27 (BioGRID) [PMID 33961781]; CXADR (BioGRID) [PMID 34079125]; CXXC1 (BioGRID) [PMID 33961781]; DDAH2 (IntAct/BioGRID) [PMID 26186194, 28514442, 33961781]; DGUOK (IntAct/BioGRID) [PMID 26186194, 28514442]; DIRAS3 (BioGRID) [PMID 34079125]; DNAAF2 (IntAct/BioGRID) [PMID 26186194, 28514442]; DNAJC5 (BioGRID) [PMID 33957083]; DRD2 (BioGRID/HPRD) [PMID 12181426]; DRD3 (BioGRID/HPRD) [PMID 12181426]; EEF2K (IntAct/BioGRID) [PMID 32707033, 33961781]; EGFR (IntAct/BioGRID) [PMID 35384245]; EIF3I (IntAct/BioGRID) [PMID 26186194, 28514442]; ELAVL1 (BioGRID) [PMID 19322201]; EPB41 (BioGRID) [PMID 33961781].
EPB41L1 interacts with EPB41L2 (IntAct/BioGRID) [PMID 28514442, 33961781]; EPB41L3 (IntAct/BioGRID) [PMID 24366813, 33961781]; EPB41L4A (BioGRID) [PMID 34079125]; ESR1 (IntAct/BioGRID) [PMID 31527615]; EZR (IntAct/BioGRID) [PMID 29568061]; FLOT1 (BioGRID) [PMID 34079125]; FMR1 (IntAct) [PMID 31413325]; GCN1 (BioGRID) [PMID 22863883]; GJA1 (BioGRID) [PMID 34079125]; GPATCH8 (BioGRID) [PMID 33961781]; GPM6A (BioGRID) [PMID 33961781]; GRIA1 (BioGRID/HPRD) [PMID 11050113, 12574408]; GRIA4 (BioGRID/HPRD) [PMID 12574408]; HAX1 (IntAct/BioGRID) [PMID 26186194, 28514442]; HNRNPL (BioGRID) [PMID 28611215]; HNRNPUL1 (BioGRID) [PMID 22939629]; HRAS (BioGRID) [PMID 30442766, 30639242]; HSPA4L (BioGRID) [PMID 35831314]; HSPB1 (IntAct/BioGRID) [PMID 25277244]; HTT (IntAct) [PMID 32814053]; INPPL1 (BioGRID) [PMID 22863883]; ISG20 (IntAct/BioGRID) [PMID 28514442]; ITPR1 (BioGRID/HPRD) [PMID 12676536]; KIF5B (BioGRID) [PMID 22863883]; KIFBP (BioGRID) [PMID 33961781].
EPB41L1 interacts with KRAS (BioGRID) [PMID 30442766, 34079125]; KRT222 (BioGRID) [PMID 33961781]; LAMP1 (IntAct/BioGRID) [PMID 29568061]; LCK (BioGRID) [PMID 34079125]; LMAN1 (BioGRID) [PMID 34079125]; LYN (BioGRID) [PMID 34079125]; MAPT (IntAct) [PMID 35063084]; MARCKS (BioGRID) [PMID 34079125]; MED17 (BioGRID) [PMID 33961781]; MILR1 (BioGRID) [PMID 33961781]; MISP (IntAct/BioGRID) [PMID 28514442, 33961781]; MLLT1 (BioGRID) [PMID 33961781]; MLLT3 (BioGRID) [PMID 33961781]; MTDH (IntAct/BioGRID) [PMID 34591612]; MYH4 (BioGRID) [PMID 33961781]; NAF1 (BioGRID) [PMID 33961781]; NAPA (IntAct) [PMID 28877994]; NAPG (IntAct) [PMID 28877994]; NOP16 (BioGRID) [PMID 22939629]; NOS1AP (BioGRID) [PMID 33961781]; NR3C1 (BioGRID) [PMID 27803151]; NRAS (BioGRID) [PMID 30442766]; NUFIP1 (IntAct/BioGRID) [PMID 26186194, 28514442, 33961781]; NUMA1 (BioGRID/HPRD) [PMID 10594058]; NUP50 (BioGRID) [PMID 22863883].
EPB41L1 interacts with OCLN (BioGRID) [PMID 34079125]; PHGDH (IntAct) [PMID 28877994]; PLEKHA7 (IntAct) [PMID 28877994]; PNN (BioGRID) [PMID 33961781]; POLA2 (BioGRID) [PMID 22863883]; POP7 (BioGRID) [PMID 22863883]; POT1 (IntAct/BioGRID) [PMID 21044950]; PPP1CA (IntAct) [PMID 26575790]; PPP1CB (IntAct) [PMID 26575790]; PPP1CC (IntAct) [PMID 26575790]; PRICKLE3 (IntAct/BioGRID) [PMID 28514442, 33961781]; PRNP (IntAct/BioGRID) [PMID 29791485]; PSMA4 (BioGRID) [PMID 22863883]; PSMA5 (BioGRID) [PMID 22863883]; PSMB3 (BioGRID) [PMID 22863883]; PSMB4 (BioGRID) [PMID 22863883]; PSMB5 (BioGRID) [PMID 22863883]; PSMB7 (BioGRID) [PMID 22863883]; PTPRA (IntAct/BioGRID) [PMID 27880917]; RAB11A (BioGRID) [PMID 34079125]; RAB2A (BioGRID) [PMID 34079125]; RAB35 (BioGRID) [PMID 34079125]; RAC1 (BioGRID) [PMID 31871319]; RAC2 (BioGRID) [PMID 31871319]; RAC3 (BioGRID) [PMID 31871319].
EPB41L1 interacts with RHOA (BioGRID) [PMID 31871319]; RHOB (BioGRID) [PMID 31871319, 34079125]; RHOC (BioGRID) [PMID 31871319]; RHOD (BioGRID) [PMID 31871319]; RHOF (BioGRID) [PMID 31871319]; RHOG (BioGRID) [PMID 31871319]; RHOH (BioGRID) [PMID 31871319]; RHOJ (BioGRID) [PMID 31871319]; RHOQ (BioGRID) [PMID 31871319]; RHOU (BioGRID) [PMID 31871319]; RND1 (BioGRID) [PMID 31871319]; RND2 (BioGRID) [PMID 31871319]; RNPS1 (BioGRID) [PMID 33961781]; RPN1 (IntAct) [PMID 28877994]; RPP30 (BioGRID) [PMID 22863883]; RPRD1B (IntAct) [PMID 28877994]; RPSA (IntAct) [PMID 28877994]; RRBP1 (IntAct) [PMID 28877994]; RSPRY1 (IntAct) [PMID 28877994]; SAFB (IntAct) [PMID 28877994]; SAP18 (BioGRID) [PMID 33961781]; SCML1 (BioGRID) [PMID 33961781]; SDC2 (BioGRID) [PMID 12676536]; SDC4 (IntAct) [PMID 28877994]; SEC13 (IntAct) [PMID 28877994].
EPB41L1 interacts with SEC23A (IntAct) [PMID 28877994]; SEC23B (IntAct) [PMID 28877994]; SEC24C (IntAct) [PMID 28877994]; SEH1L (IntAct) [PMID 28877994]; SEMA7A (IntAct) [PMID 28877994]; SEPHS1 (IntAct) [PMID 28877994]; SEPTIN2 (IntAct) [PMID 28877994]; SEPTIN7 (IntAct) [PMID 28877994]; SERPINH1 (IntAct) [PMID 28877994]; SET (IntAct) [PMID 28877994]; SETD1A (IntAct/BioGRID) [PMID 28877994, 33961781]; SF1 (IntAct) [PMID 28877994]; SFPQ (IntAct) [PMID 28877994]; SGF29 (IntAct) [PMID 28877994]; SGTA (IntAct) [PMID 28877994]; SH3GL1 (IntAct) [PMID 28877994]; SH3KBP1 (IntAct) [PMID 28877994]; SHKBP1 (IntAct) [PMID 28877994]; SIPA1L3 (IntAct) [PMID 28877994]; SLBP (IntAct) [PMID 28877994]; SMN1 (IntAct) [PMID 28877994]; SMN2 (IntAct) [PMID 28877994]; SMTN (IntAct) [PMID 28877994]; SNCA (BioGRID) [PMID 36634849]; SNRNP70 (IntAct) [PMID 28877994].
EPB41L1 interacts with SNRPD3 (BioGRID) [PMID 33961781]; SNW1 (IntAct) [PMID 28877994]; SNX9 (IntAct) [PMID 28877994]; SORBS1 (IntAct) [PMID 28877994]; SORBS2 (IntAct) [PMID 28877994]; SPG11 (IntAct); SPINT1 (IntAct) [PMID 28877994]; SPTAN1 (IntAct) [PMID 28877994]; SPTBN1 (IntAct) [PMID 28877994]; SQSTM1 (IntAct) [PMID 28877994]; SRC (IntAct) [PMID 28877994]; SRPK2 (IntAct/BioGRID) [PMID 23602568]; SRRM2 (IntAct/BioGRID) [PMID 28877994, 33961781]; SRRT (IntAct) [PMID 28877994]; SSR1 (IntAct) [PMID 28877994]; STARD13 (BIND/IntAct/BioGRID/HPRD) [PMID 14697242]; STOML2 (IntAct) [PMID 28877994]; STON2 (IntAct) [PMID 28877994]; STX7 (BioGRID) [PMID 34079125]; SWSAP1 (IntAct) [PMID 31665741]; TERF1 (IntAct/BioGRID) [PMID 21044950]; TMEM17 (IntAct/BioGRID) [PMID 26638075]; TNRC18 (BioGRID) [PMID 33961781]; TRIM41 (BioGRID) [PMID 33961781]; TRIM67 (BioGRID) [PMID 36215168].
EPB41L1 interacts with USP40 (BioGRID) [PMID 35605301]; VANGL1 (BioGRID) [PMID 33961781]; VANGL2 (BioGRID) [PMID 33961781]; VIRMA (BioGRID) [PMID 29507755]; WDR77 (BioGRID) [PMID 33961781]; YWHAB (IntAct/BioGRID/HPRD) [PMID 16368544, 28514442, 33961781]; YWHAE (BioGRID) [PMID 33961781]; YWHAG (IntAct/BioGRID) [PMID 33961781, 36931259]; YWHAH (IntAct/BioGRID) [PMID 36931259]; YWHAQ (IntAct/BioGRID/HPRD) [PMID 16368544, 33961781, 36931259]; YWHAZ (BioGRID/HPRD) [PMID 16368544, 33961781]; ZC3H18 (BioGRID) [PMID 33961781]; ZCCHC10 (BioGRID) [PMID 33961781]; ZFPL1 (BioGRID) [PMID 34079125].